# cone-rod dystrophy 6

Organism: Mus musculus
Source: Rat Genome Database disease ontology annotations
Evidence codes: IAGP association of genotype and phenotype; ISO sequence orthology

A cone-rod dystrophy that has material basis in heterozygous mutation in the GUCY2D gene on chromosome 17p13.1.

Genes annotated directly (3):
- Kcnv2 (potassium channel, subfamily V, member 2): ISO from ClinVar PMID:25741868
- Best1 (bestrophin 1): ISO from ClinVar PMID:28492532
- Gucy2e (guanylate cyclase 2e): IAGP from MouseDO; ISO from CTD; ISO from OMIM; 1 more

Identifier: DOID:0111011
Synonyms: Cone degeneration, autosomal dominant progressive; CORD6; RCD2; retinal cone dystrophy 2
Parent terms: is a cone-rod dystrophy; is a retinitis pigmentosa
